Organism: Mus musculus
Source: Enrichr library MGI Mammalian Phenotype 2017
Set type: genes associated with a phenotype

Genes (9):
- Cdkn1c (cyclin dependent kinase inhibitor 1C)
- Cftr (CF transmembrane conductance regulator)
- E2f1 (E2F transcription factor 1)
- Fas (Fas cell surface death receptor)
- Gal (galanin and GMAP prepropeptide)
- Hoxa1 (homeobox A1)
- Kiss1 (KiSS-1 metastasis-suppressor)
- Scg5 (secretogranin V)
- Tfcp2l1 (transcription factor CP2-like 1)

Set: MP:0002163 abnormal gland morphology
